# ZNF174 (zinc finger protein 174)

Organism: Homo sapiens
Source: DoRothEA, low-confidence levels D and E
Confidence scale: A (highest, curated) to E (lowest, predicted from motifs or co-expression)

Confidence E, negative mode of regulation (350):
ABHD8, ACBD6, ACOT8, ADAMTS4, ADD1, AGBL5, AKIP1, AKTIP, ALKBH3, ALKBH4, AMER1, AMIGO1, AMZ2, ANKRD52, ARHGEF37, ARIH2OS, ARMC7, ASB1, ASB8, ASTE1, ATPAF1, B3GNT5, B4GAT1, BCDIN3D, BCL9,
BICRAL, BOLA1, BPNT1, BRF2, C11orf68, C14orf93, C17orf75, C19orf44, C1orf56, C22orf39, C22orf46P, C6orf47, C6orf89, CCDC112, CCDC121, CCDC127, CDPF1, CENPBD1P, CEP89, CFAP20, CHCHD4, CHMP7, CHTF8, CIZ1, COA5,
COG1, COG2, COG8, COQ9, COX11, CTCF, CZIB, DCP1B, DET1, DGCR2, DHFR2, DHX30, DIS3L, DPF2, EHMT2, EID2B, EIF2B1, EIF4ENIF1, ELL2, ELP6, ERCC4, EXD2, EXO5, FAM117A, FAM168A,
FAM217B, FAM220A, FAM50B, FANCF, FBXO25, FKBPL, FOSL1, FOSL2, FXR2, GID4, GLE1, GLT8D1, GMPR2, GPANK1, GPATCH3, HARS2, HAUS1, HEXIM2, HIRIP3, HMGCL, HNRNPUL2, HOMEZ, HSPA1L, HYLS1, IFT70B,
ING4, INKA1, INTS15, IRAK1BP1, IRF2, IRF2BP1, JADE2, KAT14, KAT7, KBTBD3, KBTBD6, KBTBD7, KCTD2, KCTD21, KIAA2013, KLHDC3, LMAN2L, LRRC47, LSM14B, LYSMD1, MAF1, MAGEE1, MAGEF1, MAP2K5, MARCHF8,
MBLAC2, MED18, MED22, MFAP1, MFF, MIDN, MIEF2, MIF4GD, MLYCD, MRFAP1L1, MRPL10, MRPS14, MRPS9, MTFMT, MTG2, MTIF3, MTNAP1, MVB12B, NDRG3, NFE2L1, NFYC, NIF3L1, NKAP, NLRX1, NRBP1,
NUDCD3, NUDT2, NUDT5, NUP62, OARD1, ORAI3, OSGEPL1, PABIR1, PARN, PARP16, PARS2, PATZ1, PDCD2L, PDCD7, PDK2, PELI3, PEX11B, PEX12, PGBD4, PHAF1, PIGC, PIM1, PIP4K2B, POLR2C, POMGNT2,
PPP1R26, PPP2R5D, PRR12, PRUNE1, PTCD2, PXMP4, PYGO2, R3HCC1, R3HDM1, RAD51C, RANBP3, RBM45, RDH14, REXO4, RIOX1, RNF14, RNF185, RNF20, RNF220, RNF25, RNF34, RPRD2, RUFY1, RWDD2B, SALL2,
SAMM50, SAP130, SAP30L, SAXO6, SCYL3, SDHAF1, SETMAR, SIMC1, SIRT3, SIRT4, SIX5, SLC25A38, SLC35B4, SLC37A4, SLC46A3, SMUG1, SNAP47, SNAPIN, SNRNP35, SOX12, SPIN3, SPMIP4, SRR, SUFU, SUGP1,
SUPT4H1, SWSAP1, TAB1, TADA3, TAF6L, TARBP2, TARS2, TCEANC, TCEANC2, TFAP4, TFB1M, THAP10, THAP11, THAP3, THAP7, THYN1, TIMM22, TIMM29, TIRAP, TMEM177, TMEM185A, TMEM186, TMEM187, TMEM203, TMEM242,
TMEM268, TMEM60, TNRC18, TPRG1L, TRAPPC12, TRAPPC2L, TRIM32, TRIM65, TRIM68, TRMT61B, TSSK6, TTC1, TTC9C, TTI2, TTLL1, UBTF, UCK1, UNC45A, UNC50, UROD, USP19, VIPAS39, VMA12, VMA22, VPS11,
VPS26B, VPS33A, VPS72, WDCP, WDSUB1, XRCC1, ZBED8L, ZBTB14, ZBTB4, ZBTB45, ZC3H10, ZC3H12A, ZER1, ZFP64, ZFP69, ZKSCAN2, ZKSCAN4, ZKSCAN5, ZMAT5, ZMYM3, ZNF132, ZNF142, ZNF16, ZNF175, ZNF180,
ZNF2, ZNF205, ZNF212, ZNF213, ZNF282, ZNF285, ZNF30, ZNF318, ZNF319, ZNF32, ZNF322, ZNF33B, ZNF362, ZNF382, ZNF391, ZNF416, ZNF420, ZNF425, ZNF438, ZNF48, ZNF500, ZNF501, ZNF517, ZNF576, ZNF592,
ZNF594, ZNF599, ZNF613, ZNF623, ZNF652, ZNF658, ZNF689, ZNF691, ZNF696, ZNF71, ZNF747, ZNF768, ZNF777, ZNF780A, ZNF786, ZNF790, ZNF821, ZNF835, ZNF879, ZNHIT3, ZSCAN2, ZSCAN26, ZSWIM1, ZSWIM3, ZSWIM9
